Organism: Homo sapiens
Source: Harmonizome dataset GO Biological Process Annotations 2023
Set type: biological process
Association: gene-biological process associations from curated gene annotations
Measurement: association by literature curation

Genes (20):
ALOX12, CYBA, CYBB, DUOX1, DUOX2, NCF1, NCF1B, NCF1C, NCF2, NCF4, NOX1, NOX3, NOX4, NOX5, NOXA1, NOXO1, PRG3, SH3PXD2A, SH3PXD2B, TAFA4

Gene list: superoxide anion generation
The enzymatic generation of superoxide, the superoxide anion O2- (superoxide free radical), or any compound containing this species, by a cell in response to environmental stress, thereby mediating the activation of various stress-inducible signaling pathways. (Gene Ontology, GO_0042554)
Link: http://amigo.geneontology.org/amigo/term/GO_0042554
